# larval olfactory receptor neuron Or1a

Organism: Drosophila melanogaster
Source: Alliance of Genome Resources curated wild-type expression

Larval olfactory receptor neuron (ORN) that expresses Or1a and outputs to larval uniglomerular projection neuron 1a in glomerulus 1a.

Genes expressed here (1):
- Or1a (Odorant receptor 1a): (larval stage, in situ reporter) PMID:19502424

Identifier: FBbt:00100418
Synonyms: larval odorant receptor neuron Or1a; larval olfactory sensory neuron Or1a; larval ORN Or1a; larval OSN Or1a; ORN (Or1a); OSN (Or1a)
Parent terms: is a olfactory receptor neuron of dorsal organ
